GO term: isocitrate dehydrogenase (NAD+) activity
Species: Arabidopsis thaliana
Database: Gene Ontology annotations
Description: Catalysis of the reaction: isocitrate + NAD+ = 2-oxoglutarate + CO2 + NADH.
Identifier: GO:0004449
Synonyms: isocitrate dehydrogenase (NAD) activity; isocitrate:NAD+ oxidoreductase (decarboxylating); NAD dependent isocitrate dehydrogenase activity; NAD isocitrate dehydrogenase activity; NAD isocitric dehydrogenase activity; NAD-linked isocitrate dehydrogenase activity
Parent terms: is a isocitrate dehydrogenase [NAD(P)+] activity
Aspect: molecular function
Evidence codes: IBA biological aspect of ancestor; IEA electronic annotation; IGI genetic interaction; IMP mutant phenotype

Genes annotated directly (6):
- IDH-III (isocitrate dehydrogenase III): enables, IGI with SGD:S000004982 PMID:16527867; IBA
- IDH-IV (isocitrate dehydrogenase IV): enables, IBA
- IDH-V (isocitrate dehydrogenase V): enables, IMP PMID:17468208; IEA; IBA
- IDH-VI (isocitrate dehydrogenase VI): enables, IGI with IDH1, SGD:S000004982 PMID:16527867; IEA; IBA
- IDH1 (isocitrate dehydrogenase 1): contributes to, IMP PMID:17468208
- IDH2 (isocitrate dehydrogenase subunit 2): enables, IBA
